TG(24:0/20:3n6/o-18:0)
Homo sapiens, Harmonizome dataset HMDB Metabolites of Enzymes

Link: http://www.hmdb.ca/metabolites/HMDB47460
Set type: metabolite
Association: protein-metabolite associations by manual literature curation
Measurement: association by literature curation

Genes (34):
APOA1 APOA4 APOA5 APOB APOC3 APOE CD36 CEL CES1 CETP CPT1A CPT1B CPT2 DGAT1 DGAT2 LIPA LIPC LIPE LIPF LIPG LPL MGLL MOGAT1 MOGAT2 MOGAT3
MTTP P4HB PLB1 PNLIP PNLIPRP1 PNLIPRP2 PNPLA3 PNPLA4 SLC27A1
